NAT8 (Homo sapiens): relations recorded in curated interaction databases

NAT8 interacts with ARL13B (IntAct/BioGRID) [PMID 32296183]; ATP6V0E1 (IntAct/BioGRID) [PMID 32296183]; BIK (IntAct/BioGRID) [PMID 32296183]; CD79A (IntAct/BioGRID) [PMID 32296183]; CERS4 (IntAct/BioGRID) [PMID 32296183]; CREB3 (IntAct) [PMID 31515488]; CREB3L1 (IntAct/BioGRID) [PMID 32296183]; EBP (IntAct/BioGRID) [PMID 32296183]; FAM209A (IntAct/BioGRID) [PMID 32296183]; FFAR2 (IntAct/BioGRID) [PMID 32296183]; GOLT1A (IntAct/BioGRID) [PMID 32296183]; GPR152 (IntAct/BioGRID) [PMID 32296183]; HNF4A (BIND) [PMID 14988562]; HSD17B13 (IntAct/BioGRID) [PMID 32296183]; JPH1 (IntAct/BioGRID) [PMID 32296183]; LEPROTL1 (IntAct/BioGRID) [PMID 32296183]; LMNA (BioGRID) [PMID 24623722]; MFSD14B (IntAct/BioGRID) [PMID 32296183]; MTIF3 (IntAct/BioGRID) [PMID 32296183]; NAT8B (BioGRID) [PMID 33961781]; REEP2 (IntAct/BioGRID) [PMID 32296183]; SAR1A (IntAct/BioGRID) [PMID 32296183]; SLC10A6 (IntAct/BioGRID) [PMID 32296183]; SMAD4 (BIND/HPRD) [PMID 15761153]; TGFBR1 (BIND/HPRD) [PMID 15761153].
NAT8 interacts with TLCD4 (IntAct/BioGRID) [PMID 32296183]; TMEM143 (IntAct/BioGRID) [PMID 32296183]; TMEM14B (IntAct/BioGRID) [PMID 32296183]; TMEM31 (BioGRID) [PMID 32296183]; TMX2 (IntAct/BioGRID) [PMID 32296183]; TRIM21 (BioGRID) [PMID 35770730]; TSPAN31 (IntAct/BioGRID) [PMID 32296183]; YIPF4 (IntAct/BioGRID) [PMID 32296183].